developmental and epileptic encephalopathy 83
Saccharomyces cerevisiae S288C, Alliance of Genome Resources disease annotations

A developmental and epileptic encephalopathy characterized by onset in the first days or months of life of frequent, usually refractory, seizures and profoundly impaired development that has material basis in homozygous or compound heterozygous mutation in the UGP2 gene on chromosome 2p15.

Identifier: DOID:0112218
Synonyms: Barakat-Perenthaler syndrome; DEE83; early infantile epileptic encephalopathy 83; EIEE83
Parent terms: is a early infantile epileptic encephalopathy; is a autosomal recessive disease; is a developmental and epileptic encephalopathy
Evidence codes: IEA electronic annotation

Associated genes (2):
- UGP1 (UTP glucose-1-phosphate uridylyltransferase): implicated via orthology, IEA based on UGP2 (Hsa)
- YHL012W (UTP--glucose-1-phosphate uridylyltransferase): implicated via orthology, IEA based on UGP2 (Hsa)
